post-translational protein acetylation
Mus musculus, Gene Ontology annotations

The addition of an acetyl group to one or more amino acids in a protein, occurring after the protein has been completely translated and released from the ribosome.

Identifier: GO:0034421
Synonyms: post-translational protein amino acid acetylation; posttranslational protein amino acid acetylation
Parent terms: is a protein acetylation; is a post-translational protein modification
Aspect: biological process
Evidence codes: ISO sequence orthology; ISS sequence or structural similarity

Genes annotated directly (3):
- Dscc1 (DNA replication and sister chromatid cohesion 1): involved in, ISS; ISO
- Esco2 (establishment of sister chromatid cohesion N-acetyltransferase 2): involved in, ISO
- Esco1 (establishment of sister chromatid cohesion N-acetyltransferase 1): involved in, ISS; ISO
